Organism: Drosophila melanogaster
Source: FlyBase gene groups

Protein phosphatase 2 phosphatase activators (PTPA) (3):
- CG2104 (uncharacterized protein)
- CG8509 (uncharacterized protein)
- Ptpa (Phosphotyrosyl phosphatase activator)

Cyclophilins (CYP) (19):
- CG10907 (uncharacterized protein)
- CG11777 (uncharacterized protein)
- CG15767 (uncharacterized protein)
- CG17266 (uncharacterized protein)
- CG2852 (uncharacterized protein)
- CG30350 (uncharacterized protein)
- CG32236 (uncharacterized protein)
- CG3492 (uncharacterized protein)
- CG3511 (uncharacterized protein)
- CG5071 (uncharacterized protein)
- CG5808 (uncharacterized protein)
- CG7747 (uncharacterized protein)
- CG7768 (uncharacterized protein)
- Cyp1 (Cyclophilin 1)
- cyp33 (cyclophilin-33)
- Cyp40 (Cyclophilin 40)
- Cypl (Cyclophilin-like)
- Moca-cyp (Moca-cyp)
- ninaA (neither inactivation nor afterpotential A)

Parvulins (PARV) (3):
- CG11858 (uncharacterized protein)
- CG32845 (uncharacterized protein)
- dod (dodo)

Fk506-binding proteins (FKBP) (8):
CG14715, CG1847, Fkbp12, Fkbp14, Fkbp39, Fkbp59, shu, zda

Gene group: Peptidyl-propyl cis-trans isomerases (PPI)
Identifier: FBgg0000818
Parent terms: subgroup of Cis-trans isomerases (CTI)
Child terms with annotated genes: Protein phosphatase 2 phosphatase activators (PTPA) (3); Cyclophilins (CYP) (19); Parvulins (PARV) (3); Fk506-binding proteins (FKBP) (8)
